Organism: Homo sapiens
Source: ChEA3 tissue library, urinary
Content: genes co-expressed with the factor in samples of this tissue

Co-expressed genes (300):
ZNF440, ZNF562, ZNF662, ZNF493, RP11-124L9.2, ZNF528, ZNF320, ZNF814, ZNF321P, ZNF83, REL, ZNF69, ZNF846, GSDMB, TSHZ2, GSTO2, MSI2, HLA-DQA1, ARID1B, SIDT1, IPO5P1, ZNF91, BAZ2B, ZNF611, CCSER1,
ZNF266, POU5F2, ACP6, ZNF559, ZNF433, ZNF43, ANKMY1, L3MBTL1, NPAP1, ZNF558, B4GALNT2, NAIP, AAK1, FRK, ZKSCAN1, INTU, CMYA5, SZT2, ZNF808, TBX3, RP11-124L9.1, TTLL3, FNTA, ZNF552, SDR42E1,
AC009060.1, ZFP14, ZNF626, POLR2J2, SMG1, NPIPB4, TIGD1, EFHC1, ACOXL, PSMD10P1, FSIP2, ZNF160, CYP3A5, EFCAB5, APOL4, NPIPB5, ZNF561, JMJD7-PLA2G4B, ZNF700, SLC68A2P, WASH5P, RSKR, SLX4IP, NOPCHAP1, ZNF506,
TBCK, CRIPTOP5, FER1L4, CACNA1D, ZNF682, ZNF44, RP11-848G14.5, ERVW-1, MAK, ARFGEF3, UBAP1L, SPDYE16, ACTR3C, ZNF426, POC1B, NKTR, AVL9, ZNF429, FRY, RSRP1, IKZF2, MAML3, SPDYE8, CYP4Z2P, CTC-479C5.12,
MLANA, AC004893.10, ADGB, RP11-255H23.2, TRAK1, RP11-1023L17.2, ZNF610, OMG, FAM228B, NXNL2, NFAT5, RP5-1049G16.4, ZNF292, TMC7, BRAF, ZNF799, ZNF737, CFLAR, SPDYE10, TET2, RABGAP1L, ADAM32, HECTD2, CTD-2554C21.2, ZNF785,
ATF7IP2, ZNF93, TANC2, ZNF141, VPS13B, MINDY2, SHISA9, EFCAB3, SPG11, HERC2P9, ZNF587, ZNF586, DDHD1, ZNF264, RP11-1023L17.1, SPTLC3, ATP9B, ZNF37BP, UBN2, GS1-165B14.2, ODF2L, SPATA31G1, DDX18P5, ZNF333, EML6,
ZNF587B, AHSA2P, AP000769.1, FAM241A, KYNU, RP11-22B10.3, C8orf44, N4BP2L1, ZNF577, RNF113B, UGGT2, GOLGA6L9, INTS6, TMEM198B, ZNF708, PGAP1, NEDD4, NF1, ZNF37A, ZNF121, DGKH, ZC3H11D, BNIP3P8, USP31, RPL32P3,
SFT2D2, TRIM66, RP11-507K12.1, RP11-420A21.1, SORL1, NUCLEOLINP1, SGPL1, HSD17B2, SERINC5, SCAF11, SYNRG, CFAP44, KRABD5, PAN3, AC006461.2, SYTL2, KIAA1328, TRIM38, BNIP3P25, CRACR2A, RP1-76C18.1, NADSYN1, TRIM13, RP11-995C19.2, ZNF100,
KRR1P1, AL136097.1, MAPK10, ELK4, ZNF66, ZNF26, ZNF280D, OPHN1, AC073333.1, ZDHHC15, RP1-315G1.1, ZNF630, LUC7L, USP34, RP11-188C12.2, PLCE1, RP11-332O19.2, KPNA5, USF3, CCDC30, STK32A, RP11-556O9.4, AGO4, PLEKHH1, MTRFR,
CCDC90B, PSD4, ACSBG1, MAVS, ACOT11, INSYN2A, AC074141.3, ZNF253, MBD5, ZNF671, NAALADL2, ZNF33A, KRTAP5-7, SMG1P1, LCOR, DHRS2, EMP2, TMEM154, WDPCP, CCDC125, RP11-974F13.5, ZNF836, NDUFS5P1, CDKL5, ZNF471,
RPAP2, KMT2C, RPS27P1, GOLGA2P5, RPL37P1, ZNF880, ST3GAL5, PLEKHM1P1, RP1-95L4.2, ZNF33B, CATSPER2, ZNF667, PRDM7, DDI2, SAMD12, GTF2I, RP11-11M20.2, GTF2IRD2B, ADNP, CLHC1, ZMYM2, ATP8B1, ARID2, FAM111A, PPFIBP2,
RBM6, WTIP, RP11-454F8.2, CHD2, OSBPL2, CYB5R2, SPATA6L, ADAMTSL3, LIMD1, TRIM4, RP11-99A14.1, ZNF250, ALPK1, RP11-798G7.4, SACK1F, CDRT4, SCART1, ZNF736, LCLAT1, RHD, CCDC144A, ZNF776, BNIP3P26, RP11-8L18.3, SH3TC2

Transcription factor: ZNF439 (zinc finger protein 439)
